AGS STOMACH
Homo sapiens, Enrichr library Cancer Cell Line Encyclopedia

Set type: genes highly expressed in a cancer cell line relative to other lines
Resource: https://portals.broadinstitute.org/ccle/home

Genes (107):
AFF4 AKAP5 ATP11A ATP8B3 AXIN2 BCL2L15 BMPR2 C1GALT1 C4BPB CDH17 CDX2 CFTR CLCN4 CLDN6 CMKLR2 CPA6 CST1 CST2 CST4 CTSE CYMP CYP3A7 DCP1A DNAH6 DTNB
EDA EDAR F5 FBXO30 FGF20 FOXA3 FPR3 FUT1 FUT2 GALC GASK1B GATA4 GATM GP6 GPR161 GPRIN2 GPX5 HS2ST1 IFNL1 IGFL2 KDM6A KIF26B KRT71 LAMA3 LGR5
LINC02905 LOC100128893 LOC100132234 LOC100507364 LOC100507410 LOC153469 LOC339400 LYZ MBIP MIA2 MSMB MYH4 MYL7 ODAM PAGE4 PASD1 PCDHB13 PGC PIWIL2 PKDCC PLA2G2A PLA2G2E PLEKHH2 PMCH PSG11
PSG2 RALGPS1 RASGRP1 REG4 RGN SAMD5 SKIL SLC12A2 SLC39A14 SLC46A1 SLC67A2 SLC7A7 SMIM24 SNCAIP SP5 SPATA17 SSTR1 SULT1C4 SYNPR TANGO6 TBX5 TRPM7 UNC5CL VIL1 VTN
YTHDF1 ZC3H13 ZNF132 ZNF460 ZNF597 ZNF814 ZSCAN31
